Organism: Homo sapiens
Source: ChEA3 tissue library, retina
Content: genes co-expressed with the factor in samples of this tissue

Co-expressed genes (300):
ZNF565 LRCH2 SS18L1 ZNF304 C21orf91 RBBP9 EIF3L RP11-255H23.2 CTPS2 FMR1 ZNF222 DHX40 RBMX TMLHE USP27X ZNF627 ABCB7 GABPA ZNF845 ADNP RPS4X RRAGB ARMCX5 ARMCX3 ZNF449
RADX ZNF260 ZNF146 ZNF550 ZCCHC3 ZNF137P AMER1 ZNF211 PABPC5 MORF4L1 NKRF PHF6 ZNF711 RBM12 ZNF175 RAB28P5 ST13 RNFT1 WASH4P CTD-2583A14.11 IFT52 DLG3 PHKA2 ZIK1 NONO
HSPA13 JADE3 ZNF227 ZNF45 NUDT11 ENOX2 ZNF416 RSPH14 ZNF112 ZNF134 LTN1 PAXBP1 UBE2G1 DCAF7 ZFP90 ZNF180 CRNKL1 ZNF664 TMEM185A FBXO7 BRWD3 AC006486.9 IST1 TTI1 RTL5
CYYR1 NPIPA7 MORF4L2 TBX22 ZXDB HMGXB4 RBM41 OGT KDM6A H1-0 DPY19L3 WDR82 NXT2 TAF9B SPIN4 GID8 ZNF841 AP000275.65 ZNF473 UBE2R2 TGIF2 ZNF763 ZNF551 IPO5P1 ATXN10
ZNF350 NUP62CL UBA2 SRRD SRSF6 PAFAH1B1 ZNF417 AP1S2 GSPT2 ZNF682 XRN2 ATP11C SIAH1 RPL9P8 ZNF607 CASC3 RPL39 SMARCE1 AC006116.22 ZNF443 GPCPD1 TMSB15B AMOT TSPAN6 MTND6P21
ZNF738 RAB11FIP1P1 ZNF737 ZNF823 WSB1 RPL26 SPIN3 RANP4 SMG8 MAP2K4 PWWP3B MSL1 SNRPD3 ZIC3 VN1R108P FAM217B ZNF615 ZNF846 ZNF606 CD24 KAT14 YPEL1 IREB2 ZNF547 RBM39
IMPACT MBTPS2 ZNF614 MTCYBP21 AC084219.2 RP11-15H20.8 ELP2 ZNF133 UBE2E1 RPL23 ZNF182 CERK HSBP1 RTL6 MIS12 HDX PLCG1 ZNF726 MT-CO3 SRR TTC3 ZNF404 AC006449.1 AC006449.2 CARD8
HMGB3 SCML2 AC011043.1 ZNF461 BTG3 CRYZL1 RCN2 LL22NC03-80A10.6 PIGU MBTD1 VSIG10L ZNF558 RP11-242D8.2 SMIM17 USP51 METTL9 ZNF132 ZNF468 RP5-981L23.2 ZNF266 ZNF232 KRT10-AS1 ZNF816 FOXO4 NIPSNAP1
ACADM ZNF329 SLC25A17 ZMAT1 RP11-258C19.4 TSLIG3B MAF TSPYL3 ZNF582 ZNF57 SPCS2 NUDT21 RAB11A IDH1 ZNF154 EPX CTC-360J11.4 BTF3L4 BNIP3P15 MEX3C ARL2-SNX15 CCNI RIOK3 AMZ2P1 ZNF776
SPIN2B CCT8 ARMCX1 PATZ1 LRRC3 RPRD1B SYNRG SPIN1 UBTD2 EIF3E ARPP19 ZNF708 RAE1 ZNF528 SLC7A3 KLHL13 MRPL45 HEATR6 CMTR2 ZNF160 GYG2 FAM199X RPL22 MGME1 ZNF324
HNRNPA3 CFDP1 POLDIP3 ZNF69 RNF24 CXADR CENPVL1 RP11-141O19.1 ZMYM3 BNIP3P9 ZNF610 STX16-NPEPL1 DNMT3B H2BW2 CRKL VAPA ERI2 PGRMC1 ZFP1 LUC7L3 TDRP CTD-2027I19.2 AC006116.27 ZSWIM3 HTATSF1
KIZ ADA2 RPL21P3 DRAM2 MORC3 ZNF833P IGBP1 CCDC117 RP11-446H18.1 CTC-260E6.9 ARMCX6 VBP1 CBX1 ZNF507 ZNF18 YWHAE DACH2 RPL23AP81 CLCN5 HNRNPUL2 CH17-258A22.4 RP11-266L9.6 DDX17 PNPLA3 RBMX2

Transcription factor: ZBTB33 (zinc finger and BTB domain containing 33)
